RNA binding (GO:0003723)
Caenorhabditis elegans, WormEnrichr library GO Molecular Function GeneRIF

Set type: genes linked to the term through PubMed papers that mention both

Genes (23):
act-1, asd-1, capg-1, cdc-42, ced-7, cpb-3, eff-1, exc-7, fox-1, gld-1, let-7, lin-15B, lst-1, mec-8, nos-1, nos-2, pgp-12, puf-8, scc-3, sid-3, sygl-1, tsn-1, wapl-1
